Organism: Caenorhabditis elegans
Source: Gene Ontology annotations
Aspect: molecular function
Evidence codes: IBA biological aspect of ancestor; IEA electronic annotation

Genes annotated directly (1):
- F22F7.7 (Gamma-glutamylcyclotransferase;glutathione-specific gamma-glutamylcyclotransferase): enables, IEA; IBA

GO term: glutathione specific gamma-glutamylcyclotransferase activity
Catalysis of the reaction: glutathione = 5-oxoproline + L-cysteinylglycine.
Identifier: GO:0061928
Parent terms: is a amidine-lyase activity
